Structure: coronary vascular plexus
Species: Mus musculus
Database: Alliance of Genome Resources curated wild-type expression
Identifier: EMAPA:35252
Parent terms: is a vascular plexus; part of heart
Aspect: anatomical structure

Genes expressed here (6):
- Cdh5 (cadherin 5): (TS20, immunohistochemistry) PMID:30204931
- Pecam1 (platelet/endothelial cell adhesion molecule 1): (TS22, immunohistochemistry) PMID:14517255; (TS22, immunohistochemistry) PMID:18508041; 7 more
- Plvap (plasmalemma vesicle associated protein): (TS28, immunohistochemistry) PMID:37774966; (TS22, immunohistochemistry) PMID:37774966; 2 more
- Sox17 (SRY (sex determining region Y)-box 17): (TS28, immunohistochemistry) PMID:24418654; (TS26, immunohistochemistry) PMID:24418654
- Tbx1 (T-box 1): (TS20, knock-in reporter) PMID:26708418
- Wt1 (WT1 transcription factor): (TS20, knock-in reporter) PMID:26739565
